Organism: Homo sapiens
Source: ChEA3 tissue library, liver
Content: genes co-expressed with the factor in samples of this tissue

Co-expressed genes (300):
WWP1, NCOA2, ZNF252P, MTSS1, EFR3A, SDC2, MTDH, ST6GAL1, CPNE3, CFH, F5, A1CF, FMO5, LMBRD2, KCTD3, RMDN1, IQGAP2, ATP2B2, BLTP3B, SLC30A10, PPP2R5A, BAAT, SLC38A4, NNT, HAL,
DERL1, PEX19, HSD17B4, HSDL2, SLC27A2, PPP4R3B, PURA, SUCLG2, KNG1, MYO1B, FAM8A1, SNTB1, FH, PIK3R1, CREG1, EBAG9, LARP4, APOL6, AMDHD1, ATL2, CD302, LEPR, GC, NR5A2, ERO1B,
PAH, PI4K2B, GGCX, C2, ALDH1A1, MIA3, TTC39C, ENTPD5, RALGPS2, SLC41A2, ATF6, HOMER2, PRAMEF34P, GPLD1, DPYS, CP, TOMM70, MAP3K2, UBXN2B, ERICH5, MANEA, ZBTB33, ARID4A, CTSO, NDUFS1,
PDE3B, TMED5, USF3, VWA8, LPIN2, NR1H4, ANKHD1, SERINC5, AKAP9, PRKAA1, UBR3, BHMT2, PID1, ZNRF2, F13B, TLCD4, CPN2, TRIQK, SRD5A1, HOOK1, LRRC2, HRG, SEPSECS, SLC6A1, ABCB11,
ARNT, ATRN, XYLB, SEC62, NFX1, TSHZ2, RP11-347C18.4, NDFIP1, IFNAR1, ACADSB, TRMT1L, C9, NDUFAF6, ABCA6, TMEM170B, ALDH5A1, SLC2A2, SAR1B, NFIA, PROX1, DENND11, SMC6, SYBU, SORBS1, EHHADH,
SLC16A9, FHIP2A, DNAH6, ITIH1, TTPA, SERPINC1, CPB2, SETD7, CFHR5, IGF1, MBLAC2, CPQ, ABAT, MTFR1, CPT1A, C6, HCFC2, AFTPH, TP53INP1, SLCO1B1, PPARA, SERPIND1, TCAIM, CGNL1, CEP57,
MBL2, CREBL2, C1S, KCND3, HMGCS2, PHF20L1, ENPEP, ZBTB10, DBT, C4A, NAPEPLD, SERPING1, TIGD2, F9, IRF6, PCCA, SORBS2, DUSP3, AR, RB1CC1, AOX1, SELENOP, MEGF9, INHBC, SLC35D1,
MTMR10, HNF4G, KMO, SGK2, SULT2A1, LGR4, IL6R, MCCC2, AADAC, NLN, CHN2, CPS1, ZCCHC2, SLC31A1, DTX3L, NADK2, RUNDC3B, LIN7A, ANGPTL3, PPIG, PRKAB2, EPHX1, C8B, ITGA1, PRG4,
UHMK1, GATM, MAT1A, TBCEL, MMUT, SERPINA10, SALL1, VCPIP1, ITCH, SLC25A30, EEA1, SIK2, HGD, ACBD5, MAN1A2, SLC25A13, ABCA5, MYRIP, ACO1, CFHR1, DIO1, ARG1, ZYG11B, GMNC, G6PC1,
COL22A1, FBXO15, FMO4, CFB, SCCPDH, ACSM2B, FNIP2, PARP9, CNTLN, PIK3C2G, UTP23, ARHGEF12, PBLD, PANK1, TFR2, PUM2, HJV, DHTKD1, SCLY, ACADM, MPDZ, GOLIM4, CYP7B1, RFFL, ANKH,
SLC25A46, SLC47A1P1, LYSMD3, PCTP, EDEM3, ILRUN, AGMO, FOXN2, SLC17A1, PROS1, HSD17B6, MASP1, ZNF281, RFC1, HNMT, LARP1B, LONP2, SERPINA6, ANKRD12, CEP70, RAPH1, SLC35A3, GPR155, DCAF10, ZNF148,
C4BPB, UGP2, OSBPL9, TOM1L1, NKX1-1, DCAF8, WDR72, SMIM14, BHMT, FRRS1, PLEKHF2, TMEM33, AP000438.4, ODR4, MAOB, OXR1, ACSL1, SHMT1, ATP13A3, NBN, CCDC38, ITIH3, UFL1, HNF4A, LRP6

Transcription factor: ZHX1 (zinc fingers and homeoboxes 1)
